Amyotrophic lateral sclerosis
Homo sapiens, Enrichr library Jensen DISEASES

Set type: genes associated with a disease
Resource: http://diseases.jensenlab.org/

Genes (45):
- STK36 (serine/threonine kinase 36)
- LAMA3 (laminin subunit alpha 3)
- KIAA0513 (KIAA0513)
- CNTN4 (contactin 4)
- KCNG2 (potassium voltage-gated channel modifier subfamily G member 2)
- PTPRF (protein tyrosine phosphatase receptor type F)
- CENPV (centromere protein V)
- ANKS1B (ankyrin repeat and sterile alpha motif domain containing 1B)
- EFEMP1 (EGF-like fibulin extracellular matrix protein 1)
- ARAP2 (ArfGAP with RhoGAP domain, ankyrin repeat and PH domain 2)
- IFRD1 (interferon related developmental regulator 1)
- SCN7A (sodium voltage-gated channel alpha subunit 7)
- TIAM1 (TIAM Rac1 associated GEF 1)
- SELL (selectin L)
- PCSK5 (proprotein convertase subtilisin/kexin type 5)
- DISC1 (DISC1 scaffold protein)
- SLC39A11 (solute carrier family 39 member 11)
- SEMA6A (semaphorin 6A)
- RBMS1 (RNA binding motif single stranded interacting protein 1)
- B4GALT6 (beta-1,4-galactosyltransferase 6)
- MORN2 (MORN repeat containing 2)
- KDM4A (lysine demethylase 4A)
- KIFAP3 (kinesin associated protein 3)
- ATXN1 (ataxin 1)
- CNOT2 (CCR4-NOT transcription complex subunit 2)
- C9orf72 (C9orf72-SMCR8 complex subunit)
- SMIM2 (small integral membrane protein 2)
- SLC18A1 (solute carrier family 18 member A1)
- ST3GAL3 (ST3 beta-galactoside alpha-2,3-sialyltransferase 3)
- LIPC (lipase C, hepatic type)
- NT5C1A (5'-nucleotidase, cytosolic IA)
- NRXN3 (neurexin 3)
- VIL1 (villin 1)
- CAMK1G (calcium/calmodulin dependent protein kinase IG)
- KCNS3 (potassium voltage-gated channel modifier subfamily S member 3)
- ZNF746 (zinc finger protein 746)
- CSNK1G3 (casein kinase 1 gamma 3)
- C4orf36 (chromosome 4 open reading frame 36)
- UNC13A (unc-13 homolog A)
- SUSD2 (sushi domain containing 2)
- DPP6 (dipeptidyl peptidase like 6)
- METTL15 (methyltransferase 15, mitochondrial 12S rRNA N4-cytidine)
- CPNE4 (copine 4)
- FIRRM (FIGNL1 interacting regulator of recombination and mitosis)
- ARHGEF2 (Rho/Rac guanine nucleotide exchange factor 2)
